Macrostomia
Rattus norvegicus, Rat Genome Database disease ontology annotations

Greatly exaggerated width of the mouth, resulting from failure of union of the maxillary and mandibular processes, with extension of the oral orifice toward the ear. The defect may be unilateral or bilateral. (Dorland, 27th ed)

Identifier: DOID:9008205
Synonyms: COMMISSURAL CLEFT, ISOLATED; LATERAL CLEFT, ISOLATED; MACROSTOMIA, ISOLATED; Macrostomias; TRANSVERSE CLEFT, ISOLATED
Parent terms: is a Mouth Abnormalities
Child terms with annotated genes: Barber-Say syndrome (1); ablepharon macrostomia syndrome (1)
Evidence codes: ISO sequence orthology

Genes annotated directly (1):
- Fras1 (Fraser extracellular matrix complex subunit 1): ISO from CTD PMID:17163535

Further genes annotated to more specific terms (1):
- Twist2 (twist family bHLH transcription factor 2)
